Organism: Homo sapiens
Source: ChEA3 tissue library, hematopoietic
Content: genes co-expressed with the factor in samples of this tissue

Co-expressed genes (300):
AC068831.17 TLX3 MTND4P6 RP1-228P16.1 LDLRAP1 HNRNPA1P34 CDC25C TERF1P2 RP11-603K19.1 PHB1P2 HECTD1 RP11-640N20.1 GGTA1P PAX9 RP11-810F22.1 RP11-471L13.3 RP5-1147A1.2 STK35 AC002429.4 IGHVIII-67-4 RP5-849L7.1 RP11-574K11.27 OTOGL IRF4 TPT1P10
HINT1P2 CHMP4BP1 AC125232.1 RP11-472I20.6 RPL12P37 LYPD3 EDAR RP11-727A23.8 CDC42P2 NIP7P3 H2BC21 RGPD8 AC007041.2 IGLJ1 IGKJ2 ZNF776 TRIM60P17 PPTC7 H2AC18 XXBAC-BPG248L24.12 RP11-73E6.2 FAM86LP H2BC11 H2BC18 RP11-517P14.7
H2BC5 H2BC17 ZNF792 RP11-178C3.1 OPA1 STX12 NUTM2B RPL9P32 RP11-720N19.1 MSANTD2 H2AC16 RP11-432B6.3 H2AC20 RANBP2 NUTM2D PFN1P9 FAM120C FAT4 H2AC15 H2AC7 REXO1 MED13L RP11-386I14.3 UBALD2 CLPSL2
H2AC14 RP11-433O3.1 TRMT61A H2BC12 PKD1P1 H2BC7 KLF13 OR52H2P AC124914.3 VN1R35P H2BC13 RP11-548K12.13 TMBIM7P H2BC4 CALHM2 RP11-244F12.1 RPL23AP42 NUTM2A KMT2D H2AC8 SIGLEC28P ITPRID2 ANKRD50 LL22NC03-84E4.11 IDUA
TTC21A H2AC13 RP11-466H18.1 AC074338.5 GNG10P1 HAPSTR1 LMNTD2 IGKJ3 KLHL11 RP11-642D6.1 NUDT4B NUDT4P2 RP11-277I20.2 PAX8 RPS17 MTATP6P19 H2BC14 HTR5BP NUTM2G PDCD1LG2 HRK FBXW11 RRM2P3 CTD-2561J22.2 RP11-958N24.1
RP11-274B21.2 POLR2J4 H2BC10 MTMR10 H4C11 FCF1P1 ZNF519P4 H3C3 GSTA10P PLCG2 GCSHP5 H2AC11 PHKBP1 UBR4 KRT8P46 SETSIP WASH7P ZNF354B CICP26 UBE2E1 ZBTB43 WASH5P BLTP1 RALGAPA1P1 FZR1
RSRC2 IGKJ5 IGHV2OR16-5 RIMBP3C H2AC21 H3C11 IGKJ1 ZBED10P DXO LYG1 H1-4 ARL8A CCNL1 H2AC12 MEST MARCKSL1P1 WNK1 AKR7A2P1 GARIN4 RP11-1212A22.1 CBLL1 PURB IFT52 H2AC17 OR55B1P
TMEM123 CRMP1 TMPPE H4C6 NRSN1 PDE4A NAT1 ARFGEF2 C17orf107 PIGF DYNC1H1 H2BC9 CTAGE15 RP11-629O1.3 EXD2 SACK1A CLASP1 E2F5 PPEF2 H3C7 RP11-668G10.2 EP300 GOT2P2 ATP8B4 POLR2A
ATG2B RPL23AP1 RP11-745A24.1 NCF1B ARHGEF5 UBE2V1P8 CCDC71L DYRK1A UBQLN1 TMSB4XP6 MED25 FBRS GLULP4 H3C15 H3C14 SKIC2 ARF1P2 ADARB1 CSRNP1 NAB2 KDM5C MTND5P13 RP11-274B21.1 EMSY H1-10
GTPBP1 PLEKHM2 SRRM5 OR14A2 RP11-123M21.2 AC069368.3 PPP1R15A H2BC27P IKBKGP1 RPS24 GNA13 UBC CDHR5 PNPLA2 AP000769.1 RILP ANK1 ZNF746 COLEC10 H2BC3 NOTCH1 ZNF460 FMNL1 OSBPL11 RP11-23J9.7
NPIPB3 H2AC4 KDM6B CIC CDKN1B PREX1 TMEM63B AZIN1 FURIN H3C4 CHPF2 RP11-1021N1.1 SH3GLB1 AC093162.5 UBAP1 INSL4 RP11-239C9.1 H1-2 RPL26 CTC-512J12.6 RP11-777B9.4 ABHD5 TRIM53BP FOSL1 ZFAND3
PIM3 TET3 ATP2B1 SLC12A6 TRIOBP FAM106C TPRG1L TXNIP RAB8B CCNC H1-3 HECTD4 EPB41 NFKBIA MIDN PTCHD4 SDHDP6 CLASRP MAPK6 L3HYPDH MEF2D NDUFB4P6 TRAV31 PLLP TRA2B

Transcription factor: ZNF805 (zinc finger protein 805)
